Gene set: TG(20:2n6/22:4(7Z,10Z,13Z,16Z)/22:5(4Z,7Z,10Z,13Z,16Z))
Species: Homo sapiens
Database: Harmonizome dataset HMDB Metabolites of Enzymes
Link: http://www.hmdb.ca/metabolites/HMDB53542
Set type: metabolite
Association: protein-metabolite associations by manual literature curation
Measurement: association by literature curation

Genes (34):
LIPF, CETP, LPL, APOA1, MOGAT2, APOA4, CEL, MOGAT1, PLB1, DGAT1, PNLIP, PNLIPRP2, LIPA, CES1, APOE, PNLIPRP1, DGAT2, LIPC, CPT1A, SLC27A1, CPT2, CPT1B, APOA5, PNPLA3, CD36,
APOB, MTTP, LIPG, PNPLA4, APOC3, P4HB, MOGAT3, MGLL, LIPE
